Blood Vessel Endothelial cell - Lymph Node
Homo sapiens, Enrichr library HuBMAP ASCTplusB augmented 2022

Set type: marker genes of a cell type
Resource: https://hubmapconsortium.github.io/ccf-asct-reporter/

Genes (123):
A2M KDR PECAM1 ROBO4 COL4A1 AQP1 TEK ICAM1 FLT1 FMOD CDH11 SULF1 VEGFC PLVAP HGF POSTN HLA-DRB1 IGFBP5 EMCN COX4I2 IL33 IL3RA DCN THY1 CLEC14A
TBX2 PRKG1 NPR1 PDGFRB C1S ARHGEF15 RAMP3 ERG SOX18 CCN4 CD74 MMP2 CD209 CD93 DLL4 IGFBP7 LURAP1L PDGFRA SERPINF1 PROX1 APLNR FOXC2 SOX17 HLA-DPA1 CX3CL1
OLFML2B C1QA BCL6B ENPEP GJA5 ISLR FOXS1 COL1A2 NNMT CAV1 RAMP2 TM4SF18 CMKLR1 GJA4 GPIHBP1 TIE1 SLCO2B1 CCL2 REM1 ACKR1 ESAM ADAMTSL2 FRZB ITGA8 ADGRL4
CYYR1 VWF KCNJ8 GJA1 BGN CCL14 EDNRB TAGLN FGD5 CD34 JAM2 PDPN EFEMP1 COL3A1 STAB1 SLIT3 TIMP3 ANO1 LUM COL4A2 CDH5 ADAMTS5 CD59 RASL12 HLA-DRA
CXCL12 CD300LG MEDAG CCN2 ACVRL1 COL15A1 ALDH1A1 LMOD1 SPARC MMP14 ENG LDB2 DLC1 EDNRA SPARCL1 VCAN CNRIP1 C1QTNF5 HLA-DPB1 NECTIN2 SLCO2A1 THBS2 NTAN1
